Organism: Macaca mulatta
Source: Gene Ontology annotations
Aspect: biological process
Evidence codes: IEA electronic annotation

Genes annotated directly (1):
- MYMK (myomaker, myoblast fusion factor): involved in, IEA

GO term: positive regulation of skeletal muscle hypertrophy
Any process that activates or increases the frequency, rate or extent of skeletal muscle hypertrophy.
Identifier: GO:1904206
Synonyms: up regulation of skeletal muscle hypertrophy; up-regulation of skeletal muscle hypertrophy; upregulation of skeletal muscle hypertrophy
Parent terms: is a positive regulation of muscle hypertrophy; is a positive regulation of muscle adaptation; is a regulation of skeletal muscle hypertrophy
Regulates: positively regulates skeletal muscle hypertrophy
